Organism: Homo sapiens
Source: Harmonizome dataset GeneSigDB Published Gene Signatures
Set type: PubMedID
Association: gene-PubMedID associations by PubMedID of publication reporting gene signature
Measurement: association by data aggregation

Genes (17):
ACAA2, ASAH1, DNTT, DPP6, IFIT1, IGFBP3, KCNJ8, KTN1, KYNU, LAMC1, MAOA, NFE2L2, NUCB2, PBX1, PMP22, SP100, THBS1

Gene list: 15637295-Table4
Study: PMID:15637295
Link: http://genesigdb.org/genesigdb/signaturedetail.jsp?signatureId=15637295-Table4
